CCL28
Homo sapiens, Harmonizome dataset Pathway Commons Protein-Protein Interactions

chemokine (C-C motif) ligand 28. This antimicrobial gene belongs to the subfamily of small cytokine CC genes. Cytokines are a family of secreted proteins involved in immunoregulatory and inflammatory processes. The CC cytokines are proteins characterized by two adjacent cysteines. The cytokine encoded by this gene displays chemotactic activity for resting CD4 or CD8 T cells and eosinophils. The product of this gene binds to chemokine receptors CCR3 and CCR10. This chemokine may play a role in the physiology of extracutaneous epithelial tissues, including diverse mucosal organs. Multiple transcript variants encoding two different isoforms have been found for this gene. [provided by RefSeq, Sep 2014] (NCBI Entrez Gene Database, 56477)

Link: http://www.ncbi.nlm.nih.gov/gene/56477
Set type: interacting protein
Association: protein-protein associations from low-throughput or high-throughput protein-protein interaction data
Measurement: association by data aggregation

Genes (4):
DDI1, CCR3, CCR10, ONECUT1
